Gigyf1
Mus musculus, miEAA, NPInter mature

microRNAs (56):
mmu-miR-105 mmu-miR-106a-5p mmu-miR-106b-3p mmu-miR-130a-3p mmu-miR-130b-3p mmu-miR-141-3p mmu-miR-144-3p mmu-miR-17-3p mmu-miR-181a-5p mmu-miR-181b-5p mmu-miR-181c-5p mmu-miR-181d-5p mmu-miR-182-5p mmu-miR-186-3p mmu-miR-1894-3p mmu-miR-18a-3p mmu-miR-18b-5p mmu-miR-194-5p mmu-miR-1950 mmu-miR-19a-3p mmu-miR-19b-3p mmu-miR-200a-3p mmu-miR-200b-3p mmu-miR-200c-3p mmu-miR-20a-3p
mmu-miR-20b-3p mmu-miR-217-5p mmu-miR-290a-3p mmu-miR-291a-3p mmu-miR-292a-3p mmu-miR-294-3p mmu-miR-295-3p mmu-miR-301a-3p mmu-miR-301b-3p mmu-miR-302a-3p mmu-miR-302b-3p mmu-miR-302d-3p mmu-miR-3072-3p mmu-miR-30c-1-3p mmu-miR-30c-2-3p mmu-miR-31-3p mmu-miR-33-3p mmu-miR-345-3p mmu-miR-3470a mmu-miR-423-3p mmu-miR-429-3p mmu-miR-466f mmu-miR-467a-3p mmu-miR-470-3p mmu-miR-483-3p
mmu-miR-6383 mmu-miR-721 mmu-miR-804 mmu-miR-872-3p mmu-miR-9-3p mmu-miR-93-3p
